Gene set: MS4A1
Species: Homo sapiens
Database: Harmonizome dataset Pathway Commons Protein-Protein Interactions
Description: membrane-spanning 4-domains, subfamily A, member 1. This gene encodes a member of the membrane-spanning 4A gene family. Members of this nascent protein family are characterized by common structural features and similar intron/exon splice boundaries and display unique expression patterns among hematopoietic cells and nonlymphoid tissues. This gene encodes a B-lymphocyte surface molecule which plays a role in the development and differentiation of B-cells into plasma cells. This family member is localized to 11q12, among a cluster of family members. Alternative splicing of this gene results in two transcript variants which encode the same protein. [provided by RefSeq, Jul 2008] (NCBI Entrez Gene Database, 931)
Link: http://www.ncbi.nlm.nih.gov/gene/931
Set type: interacting protein
Association: protein-protein associations from low-throughput or high-throughput protein-protein interaction data
Measurement: association by data aggregation

Genes (19):
- CD40 (CD40 molecule)
- CD53 (CD53 molecule)
- CD81 (CD81 molecule)
- CD82 (CD82 molecule)
- CREB3 (cAMP responsive element binding protein 3)
- CSNK2A1 (casein kinase 2 alpha 1)
- CSNK2A2 (casein kinase 2 alpha 2)
- FMNL1 (formin like 1)
- FYN (FYN proto-oncogene, Src family tyrosine kinase)
- HLA-DRA (major histocompatibility complex, class II, DR alpha)
- HLA-DRB1 (major histocompatibility complex, class II, DR beta 1)
- HLA-DRB3 (major histocompatibility complex, class II, DR beta 3)
- HLA-DRB4 (major histocompatibility complex, class II, DR beta 4)
- HLA-DRB5 (major histocompatibility complex, class II, DR beta 5)
- LCK (LCK proto-oncogene, Src family tyrosine kinase)
- LYN (LYN proto-oncogene, Src family tyrosine kinase)
- MDM2 (MDM2 proto-oncogene)
- PRDM1 (PR/SET domain 1)
- UBC (ubiquitin C)
